Organism: Bos taurus
Source: Gene Ontology annotations
Aspect: biological process
Evidence codes: IEA electronic annotation

Genes annotated directly (1):
- STC2 (stanniocalcin 2): involved in, IEA

Further genes annotated to more specific terms (11):
- SPSB1 (splA/ryanodine receptor domain and SOCS box containing 1)
- DGKQ (diacylglycerol kinase theta)
- CSN1S1 (casein alpha s1)
- LOC100126230 (JY-1)
- WNT4 (Wnt family member 4)
- CLCN2 (chloride voltage-gated channel 2)
- EGR1 (early growth response 1)
- BMP5 (bone morphogenetic protein 5)
- HIF1A (hypoxia inducible factor 1 subunit alpha)
- BMP6 (bone morphogenetic protein 6)
- DKK3 (dickkopf WNT signaling pathway inhibitor 3)

GO term: regulation of hormone biosynthetic process
Any process that modulates the frequency, rate or extent of the chemical reactions and pathways resulting in the formation of hormones.
Identifier: GO:0046885
Synonyms: regulation of hormone anabolism; regulation of hormone biosynthesis; regulation of hormone formation; regulation of hormone synthesis
Parent terms: is a regulation of biosynthetic process; is a regulation of hormone metabolic process
Regulates: regulates hormone biosynthetic process
Child terms with annotated genes: negative regulation of hormone biosynthetic process (3); positive regulation of hormone biosynthetic process (6); regulation of steroid hormone biosynthetic process (7); regulation of progesterone biosynthetic process (4)
